Organism: Mus musculus (genes given as human orthologs)
Source: Harmonizome dataset MPO Gene-Phenotype Associations
Set type: phenotype
Association: gene-phenotype associations from phenotyping studies of knockout mice
Measurement: association by various assays depending on phenotype

Genes (9):
- DMP1 (dentin matrix acidic phosphoprotein 1)
- DSPP (dentin sialophosphoprotein)
- NECTIN1 (nectin cell adhesion molecule 1)
- ENAM (enamelin)
- DLX5 (distal-less homeobox 5)
- TGFB1 (transforming growth factor beta 1)
- CSF1 (colony stimulating factor 1)
- SP6 (Sp6 transcription factor)
- AMELY (amelogenin Y-linked)

Set: abnormal tooth mineralization
abnormalities in the process by which calcium salts are deposited into the dental enamel, dentin and cementum (Mammalian Phenotype Ontology, MP_0002817)
Link: http://www.informatics.jax.org/searches/Phat.cgi?id=MP:0002817
